THAP11 (THAP domain containing 11)
Homo sapiens, ChEA3 tissue library, endocrine glands

Content: genes co-expressed with the factor in samples of this tissue

Co-expressed genes (300):
STRA8, CCL3L1, SLC25A14P1, RP11-726G23.12, TLK2P1, OR2R1P, SEPTIN10P1, CTD-2132H18.5, RP1-321E8.5, RP11-292B8.2, NUCKS1P1, KRT18P46, TRIM60P13, OTX2, KRT18P25, THAP8, APOOP5, ZSCAN5B, KRT16P3, AC005255.5, TPTE2P3, KRT18P16, AK4P6, ST13P2, CCDC121,
KRT18P65, TEX14, GCKR, ATF4P3, ZNF723, WHR1B, KRT18P38, MEIOB, KRT18P55, RBM46, RP11-123C21.2, RP11-50D9.1, FRG1GP, FABP5P11, AC092718.1, ACY3, MXRA5Y, EZHIP, IRX5, OSBPL5, SPINK2, CCL3, CYCSP45, ST13P18, NUDT18,
HMGB1P21, PAGR1, RPL21P119, CLPS, ATP6V0A4, ZSCAN4, CLEC14A, MTND5P13, RP11-458F8.3, ZC2HC1B, RP11-1396O13.2, AC138645.2, RPL17P44, BIK, XAGE5, CTNNA2, SPANXN1, CEP63, RP11-67P15.1, KLF17, MANEAL, RPL21P10, PSMC1P11, RP11-346D6.4, SMARCAL1,
ABHD10, PSMA8, LARS2, GAPDHP32, CDHR2, RP11-188I24.1, FAM193A, ENO1P1, KLHL32, RPL31P61, NECAB1, AC073900.4, ZNF735, UTF1, REC8, AC016712.2, AC006116.27, SIM2, MAGEH1, ANP32BP1, SEC11B, RGR, CTH, CLDN18, TAF12,
EXOC1, LGALS14, UPF3B, SLC18B1, VN1R1, TCEAL5, KHDC3L, PKD2L2, DAZL, S100PBP, SHLD2P3, NDE1P2, NDST4, EHMT2, BLOC1S1, ERVFRD-1, ADGRD2, SPDL1, SPATA3, SHLD2P1, DENND10P1, CEP19, GRIP1, GPAT2, NKAIN3,
NOP16, GRIN3B, RP11-543P15.1, RPL7AP64, OR6K1P, SNAP91, DNAH12, CARD10, MUC21, ANKRD18CP, WASH7P, ZMYND10, FCRL1, MTND4P6, COX7A2L, CPEB3, RPL34P1, RP11-365F18.3, GRB14, MARCHF8, SLC19A4P, FOXF1, RPS24P8, GPR21, C19orf38,
YPEL1, SF3A1, FAM120C, NFATC2IP, DDO, CNTN5, RNF113B, DNAJB5P1, RP11-77H9.1, ZBED3, DAW1, UTP14A, RP1-273G13.1, PLEKHA8P1, OOEP, SUFU, PLEKHD1, CCL3L3, AC026271.5, RP11-350G24.2, FDX1P1, USP49, RP11-312J18.5, RP3-403A15.1, CACFD1,
IL1RAPL1, PRSS36, H2BC1, OR13I1P, KCND1, ZNF439, RPL12P13, ITPRIPL1, RHEBL1, AC007325.1, RNF168, DDX60, SEMA4F, CTD-2651B20.5, CDX1, BAG1, FUT6, CEP164, HDDC3, ACADM, RP5-1056L3.3, TMEM17, TEX11, RP11-566K19.12, PLEKHS1,
PDLIM2, TUBB8, FFAR1, RP11-254G11.1, IGSF5, B3GAT2, MTND4P13, SLC52A1, ANKRD30BP2, AL365202.1, AGFG2, DRC12, ZP1, VSX2, PDCD4, RP11-1016B18.1, PPARA, FAM222B, TRIM71, TMEM87B, TEKT3, NLRP14, SLC7A3, DPPA3, ATP8B3,
DDX43, MYO3B, TBX21, RP11-9J18.1, SLC25A33, CLVS1, DPEP1, PCDHGB6, RP11-64B16.2, AC091493.1, RFWD3, AGPAT5, RP11-617J18.1, HOXC6, LIN28A, P2RX3, TADA2B, AC079834.1, CPM, SPATA1, MKRN3, METTL15, CNBP, RASSF6, SV2C,
SLC35B4, TIPE3, FRG2C, TEX9, HNF4A, RPL23AP15, STK33P1, HMGB1P5, ENAM, RP11-151F5.2, TMEM265, GSTA2, HLA-DQB2, BTBD7P1, EID1, TADA2A, FOXG1, PDIA3P1, DEPDC4, CIMIP2A, ST8SIA1, USP9YP3, ANKRD19P, ART4, ZNF587B,
RNF7, RBM42, CACNA1D, ZKSCAN1, AC113404.1, CTD-2192J16.20, ADAM5, YBX2, RP11-333E13.4, SPATA4, OGFOD3, WHR1, DYDC1, HFM1, BUB3P1, MRPS22, RPAP3, RPL13AP2, LMOD3, OGG1, SMARCD3, GPR153, HROB, GS1-393G12.13, GTF2H3
